Organism: Caenorhabditis elegans
Source: Gene Ontology annotations
Aspect: biological process
Evidence codes: IBA biological aspect of ancestor

Genes annotated directly: involved in, IBA (7):
- spop-1 (Speckle-type POZ protein homolog)
- bath-44 (BTB domain-containing protein)
- mel-26 (Protein maternal effect lethal 26;Protein roadkill)
- bath-41 (BTB and MATH domain-containing protein 41)
- ned-8 (Ubiquitin-like protein NEDD8)
- bath-42 (BTB and MATH domain-containing protein 42)
- bath-40 (BTB and MATH domain-containing protein 40)

Further genes annotated to more specific terms (6):
cpi-2, cpl-1, timp-1, ced-4, cri-2, ced-3

GO term: regulation of proteolysis
Any process that modulates the frequency, rate or extent of the hydrolysis of a peptide bond or bonds within a protein.
Identifier: GO:0030162
Synonyms: regulation of peptidolysis
Parent terms: is a regulation of protein metabolic process
Regulates: regulates proteolysis
Child terms with annotated genes: negative regulation of proteolysis (2); positive regulation of proteolysis (2); regulation of membrane protein ectodomain proteolysis (2); regulation of protein processing (4)
